Organism: Saccharomyces cerevisiae S288C
Source: Alliance of Genome Resources disease annotations
Evidence codes: IEA electronic annotation; IMP mutant phenotype; ISS sequence or structural similarity

Associated genes (130):
- AAC1 (ADP/ATP carrier protein AAC1): marker via orthology, IEA based on SLC25A4 (Hsa)
- AAC3 (ADP/ATP carrier protein AAC3): marker via orthology, IEA based on SLC25A4 (Hsa)
- AAD10 (putative aryl-alcohol dehydrogenase): marker via orthology, IEA based on AKR7A2 (Hsa)
- AAD14 (putative aryl-alcohol dehydrogenase): marker via orthology, IEA based on AKR7A2 (Hsa)
- AAD3 (putative aryl-alcohol dehydrogenase): marker via orthology, IEA based on AKR7A2 (Hsa)
- AAD4 (putative aryl-alcohol dehydrogenase): marker via orthology, IEA based on AKR7A2 (Hsa)
- ALD2 (aldehyde dehydrogenase (NAD(+)) ALD2): implicated via orthology, IEA based on ALDH2 (Hsa)
- ALD3 (aldehyde dehydrogenase (NAD(+)) ALD3): implicated via orthology, IEA based on ALDH2 (Hsa)
- ALD4 (aldehyde dehydrogenase (NADP(+)) ALD4): implicated via orthology, IEA based on ALDH2 (Hsa)
- ALD5 (aldehyde dehydrogenase (NAD(P)(+)) ALD5): implicated via orthology, IEA based on ALDH2 (Hsa)
- ALD6 (aldehyde dehydrogenase (NADP(+)) ALD6): implicated via orthology, IEA based on ALDH2 (Hsa)
- AQY1 (Aqy1p): marker via orthology, IEA based on AQP4 (Hsa)
- ARG1 (argininosuccinate synthase): marker via orthology, IEA based on ASS1 (Hsa)
- ATP1 (F1F0 ATP synthase subunit alpha): marker via orthology, IEA based on Atp5f1a (Rno)
- ATP16 (F1F0 ATP synthase subunit delta): marker via orthology, IEA based on ATP5F1D (Hsa)
- ATP20 (F1F0 ATP synthase subunit g): marker via orthology, IEA based on ATP5MG (Hsa)
- ATP5 (F1F0 ATP synthase subunit 5): marker via orthology, IEA based on ATP5PO (Hsa)
- BAR1 (aspartyl protease BAR1): marker via orthology, IEA based on BACE2 (Hsa) | implicated via orthology, IEA based on BACE2 (Hsa)
- BNI4 (Bni4p): marker via orthology, IEA based on PHACTR2 (Hsa)
- CAT2 (carnitine O-acetyltransferase CAT2): marker via orthology, IEA based on Chat (Rno) | implicated via orthology, IEA based on CHAT (Hsa)
- CCC2 (Cu(2+)-transporting P-type ATPase CCC2): marker via orthology, IEA based on Atp7a (Rno)
- CDC42 (Rho family GTPase CDC42): marker via orthology, IEA based on CDC42 (Hsa)
- CDC55 (protein phosphatase 2A regulatory subunit CDC55): implicated via orthology, IEA based on PPP2R2B (Hsa)
- CLA4 (serine/threonine protein kinase CLA4): marker via orthology, IEA based on PAK1 (Hsa)
- CMD1 (calmodulin): marker via orthology, IEA based on CALM1 (Hsa)
- CNB1 (calcineurin regulatory subunit B): implicated via orthology, IEA based on PPP3R1 (Hsa)
- COR1 (ubiquinol--cytochrome-c reductase subunit COR1): marker via orthology, IEA based on UQCRC1 (Hsa)
- CYM1 (pitrilysin family metalloprotease): implicated, IMP PMID:25176146; ISS based on PITRM1 (Hsa) PMID:25176146
- DNM1 (dynamin-related GTPase DNM1): marker via orthology, IEA based on DNM1L (Hsa)
- DYN1 (dynein heavy chain): marker via orthology, IEA based on DYNC1H1 (Hsa)
- ECM10 (Hsp70 family ATPase ECM10): marker via orthology, IEA based on HSPA9 (Hsa)
- EFT1 (elongation factor 2): marker via orthology, IEA based on EEF2 (Hsa)
- EFT2 (elongation factor 2): marker via orthology, IEA based on EEF2 (Hsa)
- ENO1 (phosphopyruvate hydratase ENO1): implicated via orthology, IEA based on ENO1 (Hsa)
- ENO2 (phosphopyruvate hydratase ENO2): implicated via orthology, IEA based on ENO1 (Hsa)
- ERG11 (sterol 14-demethylase): implicated, ISS based on CYP19A1 (Hsa) PMID:28542158
- ERR1 (phosphopyruvate hydratase ERR1): implicated via orthology, IEA based on ENO1 (Hsa)
- ERR2 (phosphopyruvate hydratase ERR2): implicated via orthology, IEA based on ENO1 (Hsa)
- ERR3 (phosphopyruvate hydratase ERR3): implicated via orthology, IEA based on ENO1 (Hsa)
- ERV25 (Erv25p): marker via orthology, IEA based on TMED10 (Hsa)
- ESS1 (peptidylprolyl isomerase ESS1): implicated via orthology, IEA based on Pin1 (Mmu)
- FIS1 (Fis1p): marker via orthology, IEA based on FIS1 (Hsa)
- FMS1 (polyamine oxidase): implicated via orthology, IEA based on MAOA (Hsa)
- FUS3 (mitogen-activated serine/threonine-protein kinase FUS3): marker via orthology, IEA based on MAPK1 (Hsa)
- FZO1 (mitofusin): marker via orthology, IEA based on MFN2 (Hsa), Mfn2 (Rno)
- GDH1 (glutamate dehydrogenase (NADP(+)) GDH1): marker via orthology, IEA based on GLUD1 (Hsa)
- GDH3 (glutamate dehydrogenase (NADP(+)) GDH3): marker via orthology, IEA based on GLUD1 (Hsa)
- GLN1 (glutamate--ammonia ligase): marker via orthology, IEA based on GLUL (Hsa)
- GLR1 (glutathione-disulfide reductase GLR1): marker via orthology, IEA based on GSR (Hsa), Gsr (Rno)
- GSH2 (glutathione synthase): implicated via orthology, IEA based on GSS (Hsa)
- GTT2 (glutathione transferase GTT2): implicated via orthology, IEA based on GSTT1 (Hsa)
- HMG1 (hydroxymethylglutaryl-CoA reductase (NADPH) HMG1): implicated via orthology, IEA based on HMGCR (Hsa)
- HMG2 (hydroxymethylglutaryl-CoA reductase (NADPH) HMG2): implicated via orthology, IEA based on HMGCR (Hsa)
- HMX1 (Hmx1p): implicated via orthology, IEA based on HMOX1 (Hsa)
- HOG1 (mitogen-activated protein kinase HOG1): marker via orthology, IEA based on MAPK8 (Hsa); IEA based on MAPK10 (Hsa), MAPK9 (Hsa), Mapk14 (Rno)
- HOS4 (Hos4p): implicated via orthology, IEA based on Ank2 (Dme)
- HRR25 (serine/threonine protein kinase HRR25): marker via orthology, IEA based on CSNK1D (Hsa); IEA based on CSNK1A1 (Hsa), CSNK1D (Hsa), CSNK1E (Hsa) | implicated, ISS based on CSNK1D (Hsa) PMID:25860149
- HSC82 (Hsp90 family chaperone HSC82): marker via orthology, IEA based on HSP90AA1 (Hsa)
- HSF1 (stress-responsive transcription factor HSF1): marker via orthology, IEA based on Hsf1 (Rno)
- HSP60 (chaperone ATPase HSP60): implicated via orthology, IEA based on Hspd1 (Rno) | marker via orthology, IEA based on HSPD1 (Hsa)
- HSP82 (Hsp90 family chaperone HSP82): marker via orthology, IEA based on HSP90AA1 (Hsa)
- HST2 (histone deacetylase HST2): marker via orthology, IEA based on SIRT3 (Hsa)
- IFA38 (ketoreductase): marker via orthology, IEA based on HSD17B3 (Hsa)
- IKS1 (protein kinase IKS1): implicated via orthology, IEA based on EIF2AK2 (Hsa)
- KGD2 (dihydrolipoyl transsuccinylase): implicated via orthology, IEA based on DLST (Hsa)
- KIN28 (TFIIH complex serine/threonine-protein kinase subunit KIN28): marker via orthology, IEA based on CDK7 (Hsa)
- KSS1 (mitogen-activated serine/threonine-protein kinase KSS1): marker via orthology, IEA based on MAPK1 (Hsa)
- MAS1 (mitochondrial processing peptidase): marker via orthology, IEA based on UQCRC1 (Hsa)
- MCM2 (MCM DNA helicase complex subunit MCM2): implicated via orthology, IEA based on MCM2 (Hsa)
- MEC1 (protein kinase MEC1): marker via orthology, IEA based on ATR (Hsa)
- MGM1 (dynamin-related GTPase MGM1): marker via orthology, IEA based on OPA1 (Hsa)
- MRE11 (MRX complex nuclease subunit): marker via orthology, IEA based on MRE11 (Hsa)
- MRK1 (putative serine/threonine protein kinase MRK1): implicated via orthology, IEA based on GSK3B (Hsa), Gsk3b (Rno), sgg (Dme)
- MSL1 (U2 snRNP complex subunit MSL1): marker via orthology, IEA based on SNRPA (Hsa)
- NHP10 (Nhp10p): implicated via orthology, IEA based on TFAM (Hsa)
- NMA111 (Nma111p): marker via orthology, IEA based on HTRA2 (Hsa)
- NOP13 (Nop13p): marker via orthology, IEA based on HNRNPA1 (Hsa), HNRNPA2B1 (Hsa)
- PEP1 (type I sorting receptor): implicated via orthology, IEA based on SORL1 (Hsa)
- PEP4 (proteinase A): implicated via orthology, IEA based on Bace (Dme), CTSD (Hsa) | marker via orthology, IEA based on CTSD (Hsa)
- PET9 (ADP/ATP carrier protein PET9): marker via orthology, IEA based on SLC25A4 (Hsa)
- PHO85 (cyclin-dependent serine/threonine-protein kinase PHO85): implicated via orthology, IEA based on CDK5 (Hsa) | marker via orthology, IEA based on Cdk5 (Rno)
- PKC1 (protein kinase C): marker via orthology, IEA based on PRKCB (Hsa)
- PLC1 (phosphatidylinositol phospholipase C): marker via orthology, IEA based on PLCB1 (Hsa), PLCD1 (Hsa), PLCG1 (Hsa) | implicated via orthology, IEA based on Plcb1 (Mmu)
- RAD3 (TFIIH/NER complex ATP-dependent 5'-3' DNA helicase subunit RAD3): marker via orthology, IEA based on ERCC2 (Hsa)
- RCK2 (serine/threonine protein kinase RCK2): marker via orthology, IEA based on CAMK2A (Hsa)
- RIM11 (serine/threonine protein kinase RIM11): implicated via orthology, IEA based on GSK3B (Hsa), Gsk3b (Rno), sgg (Dme)
- RPT6 (proteasome regulatory particle base subunit RPT6): implicated, ISS based on VCP (Hsa) PMID:28542158
- SEC17 (alpha-soluble NSF attachment protein SEC17): marker via orthology, IEA based on NAPB (Hsa)
- SIR2 (NAD-dependent histone deacetylase SIR2): implicated, ISS based on SIRT1 (Hsa) PMID:24349441
- SKM1 (putative serine/threonine protein kinase SKM1): marker via orthology, IEA based on PAK1 (Hsa)
- SKO1 (Sko1p): marker via orthology, IEA based on ATF2 (Hsa)
- SNP1 (U1 snRNP complex subunit SNP1): marker via orthology, IEA based on SNRNP70 (Hsa)
- SOD1 (superoxide dismutase SOD1): marker via orthology, IEA based on SOD1 (Hsa), Sod1 (Rno)
- SOD2 (superoxide dismutase SOD2): implicated, IMP PMID:27584980; ISS based on SOD2 (Hsa) PMID:27584980 | implicated via orthology, IEA based on SOD2 (Hsa)
- SPT15 (TATA-binding protein): marker via orthology, IEA based on TBP (Hsa)
- SSA1 (Hsp70 family ATPase SSA1): implicated via orthology, IEA based on HSPA1B (Hsa); IEA based on HSPA1A (Hsa)
- SSA2 (Hsp70 family chaperone SSA2): implicated via orthology, IEA based on HSPA1A (Hsa); IEA based on HSPA1B (Hsa)
- SSA3 (Hsp70 family ATPase SSA3): implicated via orthology, IEA based on HSPA1A (Hsa); IEA based on HSPA1B (Hsa)
- SSA4 (Hsp70 family chaperone SSA4): implicated via orthology, IEA based on HSPA1A (Hsa); IEA based on HSPA1B (Hsa)
- SSC1 (Hsp70 family ATPase SSC1): marker via orthology, IEA based on HSPA9 (Hsa)
- SSL2 (TFIIH/NER complex ATPase/helicase subunit SSL2): marker via orthology, IEA based on ERCC3 (Hsa)
- STE20 (mitogen-activated protein kinase kinase kinase kinase STE20): marker via orthology, IEA based on PAK1 (Hsa)
- STE23 (metalloendopeptidase): marker via orthology, IEA based on IDE (Hsa), Ide (Rno) | implicated via orthology, IEA based on Ide (Rno)
- SUI2 (translation initiation factor eIF2 subunit alpha): marker via orthology, IEA based on EIF2S1 (Hsa) | implicated via orthology, IEA based on EIF2S1 (Hsa)
- TDH1 (glyceraldehyde-3-phosphate dehydrogenase (phosphorylating) TDH1): marker via orthology, IEA based on GAPDH (Hsa) | implicated via orthology, IEA based on GAPDH (Hsa); IEA based on GAPDH (Hsa), GAPDHS (Hsa); IEA based on GAPDH (Hsa), Gapdh (Rno)
- TDH2 (glyceraldehyde-3-phosphate dehydrogenase (phosphorylating) TDH2): marker via orthology, IEA based on GAPDH (Hsa) | implicated via orthology, IEA based on GAPDH (Hsa), GAPDHS (Hsa); IEA based on GAPDH (Hsa), Gapdh (Rno); IEA based on GAPDH (Hsa)
- TDH3 (glyceraldehyde-3-phosphate dehydrogenase (phosphorylating) TDH3): implicated via orthology, IEA based on GAPDH (Hsa); IEA based on GAPDH (Hsa), GAPDHS (Hsa); IEA based on GAPDH (Hsa), Gapdh (Rno) | marker via orthology, IEA based on GAPDH (Hsa)
- TEF1 (translation elongation factor EF-1 alpha): marker via orthology, IEA based on EEF1A2 (Hsa)
- TEF2 (translation elongation factor EF-1 alpha): marker via orthology, IEA based on EEF1A2 (Hsa)
- TEL1 (DNA-binding protein kinase TEL1): marker via orthology, IEA based on ATM (Hsa)
- TFS1 (Tfs1p): marker via orthology, IEA based on PEBP1 (Hsa)
- TOM40 (TOM complex pore protein TOM40): implicated via orthology, IEA based on Tom40 (Dme)
- TUB3 (alpha-tubulin TUB3): implicated, ISS based on TUBA1B (Hsa) PMID:25860149
- UGA1 (4-aminobutyrate transaminase): implicated via orthology, IEA based on ABAT (Hsa)
- ULA1 (Ula1p): marker via orthology, IEA based on NAE1 (Hsa)
- VPS30 (beclin 1): marker via orthology, IEA based on BECN1 (Hsa)
- VPS73 (putative sugar transporter): marker via orthology, IEA based on SLC2A1 (Hsa), SLC2A3 (Hsa)
- VTH1 (signal sequence-binding protein): implicated via orthology, IEA based on SORL1 (Hsa)
- VTH2 (signal sequence-binding protein): implicated via orthology, IEA based on SORL1 (Hsa)
- VVS1 (Vvs1p): marker via orthology, IEA based on SLC2A1 (Hsa), SLC2A3 (Hsa)
- XRN1 (chromatin-binding exonuclease XRN1): implicated via orthology, IEA based on XRN1 (Hsa)
- YAP1801 (Yap1801p): marker via orthology, IEA based on SNAP91 (Hsa) | implicated via orthology, IEA based on lap (Dme)
- YAP1802 (Yap1802p): implicated via orthology, IEA based on lap (Dme) | marker via orthology, IEA based on SNAP91 (Hsa)
- YDJ1 (type I HSP40 co-chaperone YDJ1): implicated, ISS based on DNAJA1 (Hsa) PMID:35373908
- YHB1 (flavohemoglobin): marker via orthology, IEA based on Ngb (Rno)
- YLR179C (uncharacterized protein): marker via orthology, IEA based on PEBP1 (Hsa)
- YNR065C (uncharacterized protein): implicated via orthology, IEA based on SORL1 (Hsa)
- YPS3 (aspartyl protease): marker via orthology, IEA based on BACE2 (Hsa) | implicated via orthology, IEA based on BACE2 (Hsa)
- YPS7 (putative aspartic endopeptidase): marker via orthology, IEA based on BACE2 (Hsa) | implicated via orthology, IEA based on BACE2 (Hsa)
- YUH1 (ubiquitin-specific protease YUH1): implicated via orthology, IEA based on UCHL1 (Hsa)

Disease: Alzheimer's disease
A tauopathy that is characterized by memory lapses, confusion, emotional instability and progressive loss of mental ability and results in progressive memory loss, impaired thinking, disorientation, and changes in personality and mood starting and leads in advanced cases to a profound decline in cognitive and physical functioning and is marked histologically by the degeneration of brain neurons especially in the cerebral cortex and by the presence of neurofibrillary tangles and plaques containing beta-amyloid.
Identifier: DOID:10652
Synonyms: acute confusional senile dementia; AD; Alzheimer dementia (AD); Alzheimer disease; Alzheimer Sclerosis; Alzheimers dementia
Parent terms: is a dementia; is a tauopathy
